BROVINCAMINE
Homo sapiens, Probes & Drugs

Targets (6):
- HRH3 (histamine receptor H3): biochemical pActivity 6.11
- KCNH2 (potassium voltage-gated channel subfamily H member 2): biochemical pActivity 7.11
- NR1I2 (nuclear receptor subfamily 1 group I member 2): biochemical pActivity 4.99
- OPRK1 (opioid receptor kappa 1): biochemical pActivity 4.77
- PDE4D (phosphodiesterase 4D): biochemical pActivity 5.23
- PTGS1 (prostaglandin-endoperoxide synthase 1): biochemical pActivity 4.6
